Disease: neurodevelopmental disorder with seizures, spastic tetraparesis, and vision impairment
Species: Danio rerio
Database: Alliance of Genome Resources disease annotations
Description: An autosomal recessive intellectual developmental disorder characterized by severe intellectual disability, spastic tetraparesis, reduced vision, and epilepsy, associated with severe hydrocephalus, corpus callosum agenesis/hypoplasia, mild ventricular dilation, optic nerve hypoplasia, and white matter reduction that has material basis in homozygous or compound heterozygous mutation in the FSD1L gene on chromosome 9q31.
Identifier: DOID:0070818
Synonyms: NEDSTV
Parent terms: is a autosomal recessive intellectual developmental disorder; is a epilepsy; is a Vision Disorders; is a Developmental Disabilities
Evidence codes: IEA electronic annotation

Associated genes (1):
- fsd1l (fibronectin type III and SPRY domain containing 1 like): implicated via orthology, IEA based on FSD1L (Hsa)
